Organism: Homo sapiens
Source: Alliance of Genome Resources disease annotations
Evidence codes: IEP expression pattern

Associated genes (2):
- HGF (hepatocyte growth factor): marker, IEP PMID:24387171
- VEGFA (vascular endothelial growth factor A): marker, IEP PMID:24387171

Disease: adult-onset Still's disease
A rheumatoid arthritis that is characterized by high fevers, rash, sore throat and joint pain.
Identifier: DOID:14256
Synonyms: adult-onset Still disease; adult-onset Stills disease
Parent terms: is a rheumatoid arthritis
